Gene list: abnormal involution of the mammary gland
Species: Mus musculus (genes given as human orthologs)
Database: Harmonizome dataset MPO Gene-Phenotype Associations
Description: anomaly in the process during which mammary glands suspend milk protein production, the mammary alveolar structures collapse and secretory epithelial cells are lost (Mammalian Phenotype Ontology, MP_0006271)
Link: http://www.informatics.jax.org/searches/Phat.cgi?id=MP:0006271
Set type: phenotype
Association: gene-phenotype associations from phenotyping studies of knockout mice
Measurement: association by various assays depending on phenotype

Genes (17):
- IL6 (interleukin 6)
- ERBB3 (erb-b2 receptor tyrosine kinase 3)
- RLN1 (relaxin 1)
- PLG (plasminogen)
- PTPRF (protein tyrosine phosphatase receptor type F)
- AEBP1 (AE binding protein 1)
- LIF (LIF interleukin 6 family cytokine)
- CCNE1 (cyclin E1)
- MRTFA (myocardin related transcription factor A)
- TIMP3 (TIMP metallopeptidase inhibitor 3)
- IL6ST (interleukin 6 cytokine family signal transducer)
- NOS2 (nitric oxide synthase 2)
- BSX (brain specific homeobox)
- CD44 (CD44 molecule (IN blood group))
- LBH (LBH regulator of Wnt signaling pathway)
- MFGE8 (milk fat globule EGF and factor V/VIII domain containing)
- XDH (xanthine dehydrogenase)
